Organism: Homo sapiens
Source: Harmonizome dataset ENCODE Transcription Factor Targets (part 3 of 4)
Set type: transcription factor
Association: target gene-transcription factor associations by binding of transcription factor near transcription start site of gene
Measurement: transcription factor DNA-binding by ChIP-seq

Genes, continued:
CRYM EIF1AX CHRNE PDE6G CMTM2 PDZRN3 COL4A2 ASH2L GPR6 C1orf87 ARL2-SNX15 EIF2S3 INPP4A PAK1IP1 HERC1 AFDN-DT HBA2 AP5S1 ALAD HOXD1 SACK1F NRN1 PIKFYVE ALKBH3 ESCO2
BANP C17orf100 HOXB8 DMTN PLEKHA4 DPP8 POP5 NFE2 KCNQ4 HJURP CABIN1 BTBD8 INE1 CCDC157 CENPU CLBA1 C17orf75 MIR34A LOC100506804 DCTN6 NADK IQSEC1 ACAT1 PHYHIPL CREB1
CPSF4 ELAPOR1 NFRKB EXOC4 FPGT-TNNI3K CACNG6 AGFG1 ATG4B LGALS14 LPIN2 COMMD10 FAM50B STPG3 CATSPER2P1 PGGHG PLCD1 EID2 HAUS7 GSS FOXC1 MIR3130-2 CFAP20DC CCN1 H2BC4 FXYD2
CLECL1 EMB KATNA1 PALM FAM185A MOB3A PITPNA OTUB2 METTL9 GORASP2 LURAP1L ZNG1E LLPH PIGA NXPH1 ASCL2 GREB1 BHMT CARF HMGCR CYP8B1 C5orf24 TMT1B NRBF2 APEH
FAM222B EFNA4 ACTN2 MIOS CHMP4A GPR156 CPTP C11orf16 MCCC1 INHBC CD93 IL27 POU2F3 BRD9 GPR65 IFITM10 KCTD20 GDA AUP1 DLST IKBKE MT2A COPS9 BHLHA15 PPM1E
C2orf72 MIR4323 F11R C12orf71 EFNA1 LCK PHKA2 C9orf50 MAN1C1 LOC100130872 LOC729506 LOC100505795 MYH7 FHOD1 OS9 GEMIN5 PLXNA2 PEX5L ECI1 MBP MAFK HAUS6 IL22RA1 NUMB DTD2
ETF1 GPR85 LOC286238 FNBP4 KDM3A MRPL4 FGF1 ANGPT1 MIR1260B MORN3 GBF1 ING1 MIR326 CECR7 KLK15 GIMAP8 MARK1 DOLPP1 CBFA2T2 CD180 HTR5A LOC100132356 F12 NTN4 HYMAI
POPDC1 DUSP12 BRI3 ATG2A MED21 PCMTD2 MIR146B DQX1 CDNF LOC100271832 KLF11 KCNQ3 F8 EEPD1 PER2 EPS15L1 HSPA8 CD244 TSPOAP1 NUDT1 KMT2A HCCAT5 ABCB4 MIR4276 ANKRD40
RUBCN INTS13 CSAG1 NLK ASB3 ERMN FRMD8 NEK6 INA ODAD3 APOL1 MED8 LKAAEAR1 EIF2AK2 GPRIN1 ANKRD13C CCDC124 DUSP15 DGKD MYO10 PNPLA7 LIPT1 MRPS18C JOSD1 FH
PALM2AKAP2 OSCP1 POLK ANKRD6 PLAUR LSM5 IPO7 CLDND2 GMEB2 RPP38-DT FOXJ2 EBLN2 ATP2C1 MMP28 ILK MTRF1 GADD45G KHDRBS3 KCNJ4 FYB2 GLS2 C20orf203 MIR3167 PICALM CLEC7A
PDE7A FBXL19-AS1 NKD1 ZBED8L LOC100190940 HNRNPUL2 LOC100507564 MIR636 GSTP1 AQP6 CCDC42 CBR4 EIF4A3 AATF LOC729609 MIR3684 CCM2 C11orf86 LOC151174 FBN3 PLA2G12B CTR9 FANCA CFLAR-AS1 LOC100630923
C5AR1 EEF2KMT CIAO3 MIR425 CYB5B GOLGA3 AGAP2 NACAD ECSIT ILF2 PCSK4 PPIA IFITM5 JOSD2 LIAS LINC01621 HCK JRKL FAM149B1 MYT1 ABHD18 AGBL5 DBP HEBP1 KHNYN
CCNQP1 LRRC8E LRRC75B FGF7 PPP1CA CRACR2A IL33 PJA2 JCHAIN LOC148413 MEF2A MXI1 CBLB PPIC APOLD1 DRAM2 EDEM1 GMEB1 NRBP1 AMPD2 OSBPL5 CCDC17 EHBP1 ANKRD63 LINC00612
COASY BHLHE23 AMACR HECTD4 LOC283683 GPM6A KYNU CDC45 HMGCS1 DIAPH3 MANEAL FAM81A PSMA3-AS1 ANKRD33B ACTL9 PLOD2 CYP1B1-AS1 ACOX1 MIR378D2 PABIR3 ACSM3 MAML2 ADRA2B KLRC4-KLRK1 MBNL2
CLTC EXOC2 CAMTA1 NSUN6 DDX39B GMFG MRAP2 MIR26A1 CCNB3 GPR78 DUS2 AHSG APOL6 GIPC1 MRPL19 C11orf68 OR2Z1 GPR153 PCGF5 GM2A KRTCAP3 CDIP1 NDEL1 AMER1 LINC00596
FARP1 GOLPH3 LCLAT1 IL27RA IBA57 LGALSL AS3MT MIR155HG CCL5 FAM138D NCR1 FHIP1A GTF3C1 HSDL1 ARL6IP6 ANXA2P2 ABLIM1 CRISP1 LOC100129083 LRRC42 EPGN IRS2 LRP10 ELP2 ACSS3
GABARAP MRPS7 DDX12P ARAF NGDN GRAMD1A DNAJC15 NUCLEOLIN KIAA0513 LOC286359 LRRC14 NRBP2 PHF2 KRABD3 NOL12 NOL11 DNAJC9 DMAC2 MTSS1 MIR29C LOC642846 ADNP2 GDNF NDST4 MGST2
GPR88 CCDC92 PERP GDF15 DKKL1 LAMA5 GNAT1 CEP295 OR2F2 CSRP1 GYS1 LINC00475 OPHN1 PAGR1 GUCA1A MR1 CERS2 MKKS ATP1A1-AS1 CDKL3 WASHC5 AZIN2 IL2RB IL17RA POU4F2
KIAA1549 PLD6 MIR3193 PLVAP EIF4G2 CNTNAP1 CCDC177 ATXN2L NAA38 IGFBP1 ORM2 POLD3 MCM5 PCDHGA2 MRE11 BCLAF1 CHRNB1 EXOSC5 GMIP TASL MIR1470 IL15RA NUP54 ADAR KPNA6
PLPPR1 MIR4523 NODAL HPF1 MFN2 CDK18 MRGPRE GNG10 CD47 LIX1L DMRT1 GMNN ARHGEF4 KDELR1 ELAC1 NOP14-AS1 OCLN MALT1 HSFY1P1 WASHC2C ARB2BP CCDC91 DIS3L2 CRYGC BCDIN3D
MAPK9 BMP6 DLGAP5 HSD17B1 CTDSPL2 MIR3667HG DIO1 CPD LOC100129917 EIF2B3 PARPBP GSDMB KDM3B CUX1 HYCC2 ATP9A PFKFB2 ABCB1 NUP93 NDUFS3 CEP128 KLHL33 BICD1 LOC339166 BIK
BOLA1 MYD88 PHLDB3 CAMKMT CMTM8 C4BPA POFUT3 BAGE MIR375 FAM204A AZGP1P1 CORO7 LINC02901 KCNQ5 NHLRC2 ASGR2 NAPSA IPO11 PARP15 NUBPL GTF2H2C_2 CAMK4 H2AC25 HES2 PLIN3
AIG1 FCHSD1 HOXA13 KHDC1 FBXO21 GPNMB ITGA2B HLA-A ANK3 POMK MIR1915HG MIR125A GEMIN6 ADGRG5 ACYP1 KLKB1 C11orf24 CLRN3 IFNAR1 XTBD1 ERN1 HPDL APOBR NHERF4 ERLIN2
CCDC9B ABHD15 CLMP EMD PDP2 CACNA1I HMBS GPR19 KLHL10 KPTN IL17RB C18ORF21 P2RX6P DEPDC4 FHL2 GLIPR1 ARSH H2BC7 LHFPL6 CAT MIR4721 MIR648 FOXD3 PDLIM7 EEF1AKMT3
CLSTN3 GGA1 POLR1A PMS2P4 DNAJA3 IDH1 CHRND APOC4-APOC2 SMIM29 LOC100130093 IFT172 GP9 MRPS6 L1CAM MIR1284 API5 GUK1 FCHO1 HADHA INSYN2B ITIH2 ATF6B HSP90AA1 C1RL LZTR1
FAM174C GOLM1 CA5BP1 GJA3 MIR3199-1 CABP5 CDC42EP5 ASPSCR1 FNTA MTURN OR4K17 CWC27 PIGK GPR161 EIF2B5 MAP4 COL4A6 HLA-DMA CALCB ALAS1 LMF2 L3HYPDH HCST EEF1A1 APBB2
MMGT1 ARPC4 KLHL15 CHD8 AGO3 APOBEC3H KATNIP KATNB1 AMT VPS35L KLF15 DNER MERTK FXYD7 GATC EIF3D CA13 PARD6G MROH7-TTC4 FNDC3B GCA DCAF6 KTN1 ISY1 DAPP1
MAFG GSPT1 EPHA5 EXOC7 DNAJC6 FLJ13224 PIP5K1B CDKL1 MORF4L1 ERICH6 DNAJC17 MIR3180-4 NAT8B PHF5A AGTPBP1 CPEB2 WHRN FSCN1 AFAP1-AS1 MIR9-2HG KBTBD8 MIR2110 MIR600 EXOC3L4 LOC284080
HS6ST1 NCALD GABBR1 GAN ADRB2 HSPD1 OR51T1 POLR2E FBXO28 KRT7 NAA11 NT5DC1 MAP2K6 CRYBB2P1 G3BP2 ANKS6 ACIN1 MRPL28 FCRL4 C1QTNF6 FUT6 LOC100129361 POMT1 KCND2 LARS2
FBLIM1 KDM2A CREBRF FDXR KDM5C LIPH NUP205 ITGB8 DYM HEATR5B CTTNBP2NL CRADD FOCAD BRPF3 IPPK DYRK1B ETV2 KCNAB3 MRPL2 BPI LRRC8B LOC285074 ACTL6A PANK3 FAM89A
MDH1B H4C4 CHRM4 CD99L2 ALDH3A2 MSI2 MIR148B AK1 HEY1 ACTR3B ARMC7 PIK3R1 NCOA5 MED24 LTBR AXL ORC4 EEFSEC DCAF13 KIF3A HSPB2 OR8B8 OR7G2 ESF1 CCNK
C1RL-AS1 PLD4 H2AX EPHB6 CC2D1A NFATC1 CFAP52 C3orf36 MIR1244-2 MIR193B NCKAP5L LOC100192426 INKA2 HEATR6 MIR759 KIF1C MIR4674 CETN4P MUC4 BBS5 LOC100131564 KCTD21 CCDC70 HEG1 NUP153
ELP5 LIN7C AKIRIN1 DMWD NUDT4 NDUFAF8 CLDN6 ATXN7L3B PMS2P3 BLTP2 CCDC24 IFI27L1 MIR1281 GCLC MAML1 MEIG1 GNAI2 ANAPC7 PGAP1 LILRB4 BROX ESR1 MIIP VCF2 GRIK5
AK2 EGOT PLA2G15 CENPV GSTO2 ANKRD52 DENR MTG2 GRIK1-AS1 LDHA KLHDC7A ALDH4A1 EMC8 HMBOX1 KLF3 CSNK2A1 LOC100128682 C12orf57 GPR174 DNAJC4 ARL14EPL PGBD4 CLDN10 PLEKHM3 HNF1B
HPSE2 CBLC FAM3C NUDT14 PCDHGC3 SLC60A2 AOAH AP2S1 EHBP1L1 FAM91A1 MCM3AP EIF4G1 PPL MFAP5 PC BOLA3 NOCT ELP4 ATG4A AZU1 ASCC3 CHAMP1 CCDC12 NAP1L5 LOC100507346
KRIT1 POLR2M ANKRD61 LINC01558 MIR196A1 CCDC86 MRPS10 DGKA MCF2L-AS1 KCNS1 FMO9P IGF2BP2 CLLU1-AS1 LMTK2 LINC00265 NME4 CHRNG MARK3 COXFA4 CMTR2 CNST B4GALT7 COBLL1 PIGL PDCL2
ANKRD13C-DT DNAJC7 CNBD2 PCOLCE H2BC13 MPV17L CZIB FIBP PDXDC2P-NPIPB14P KRTAP2-4 DCHS1 MIR3662 AKAP8 GTF2B ASB15 GNB1L MX2 NPC1L1 MTMR3 LIPA ARMC5 CACNA1B OPRM1 FKBP1A-SDCBP2 HOXC5
COL9A3 DGUOK MTA2 COMMD2 BICRAL ABHD3 PARD3B PTPA CNTNAP2 HHATL ODC1 HES4 ACTR10 PATJ FCER2 CRLS1 LOC100287944 ISLR PCDHB5 COPS5 E2F7 CARS2 LRRC34 LOC729970 MAMSTR
MTMR12 POPDC1-AS1 KLHL9 FLT3LG PPM1G AVPR1B GLCCI1 LAGE3 POLR3D CFAP68 MIR194-2 GALNT13 C1orf198 ABCC1 DHFR2 POLG2 KRT18 IGBP1 ANAPC1 OR6P1 NRADDP CDK19 KLF9 MAK LDOC1
CERT1 LIN28A BBC3 LRRC23 PLSCR5 EPC1 HEMK2 BCAM EMX1 CDADC1 CYP1B1 HSPB6 MIR4429 PI3 AKAP5 ANO5 IRF5 POLR2I BTNL10P IL4R TRAPPC14 LRRC37A3 ICAM4 JMJD4 ATRAID
ACAP1 CAMLG H4C11 OXR1 PKIA NXNL2 CD300A PABPN1L CCDC134 MMADHC GRK2 PMCH OSR1 CD37 MIR3926-1 NME9 OR11A1 CCSAP MIR4729 ACYP2 HCN1 ANO3 ETV3 KIF24 PITRM1
FAM201A ACAP3 MID1 DPP3 ARFGEF1 POLR2J2 MYLK-AS1 SACK1A BRAF GPR63 HSH2D MAEA ANKRD12 BIRC3 METTL21A MDM4 JARID2 BRWD1 NMD3 GOLGA1 FRG1BP MAGOHB HSD17B7P2 NCKAP1L PHB1
LYRM4 BTG3 JPH2 H4C16 CCDC88A P2RY13 MZT2A BUB3 PGK1 ARHGAP11A KRT15 CAPZA1 LOC441242 GOLGA2 MIR708 MTRES1 MIR4647 KAT2B KRI1 CDK5R2 CD52 DCDC2B MTHFSD CFAP20 H4C14
NIPAL2 MRGBP C1orf220 FAM219A POLE2 CLIP4 MRPS34 MIR4650-2 MIR92B MELTF ARCN1 KDM2B KDELR2 MIR4651 BPNT2 LOC727896 PHKG1 IQGAP3 FAM168A GAL3ST1 EFNA2 ABHD5 MIEN1 LOC148709 INTS3
CHI3L2 CRMA GNAL FGD2 CRYL1 FOXD2 DACT3 MXD1 ALG9 MIR3153 JAK1 HLCS LPAL2 BANK1 MLKL CLEC10A ACSM1 ANKS1A GSTM2 ARNT PPIP5K2 MIR4529 HR PPM1A ELP6
EXOC5 LOC145837 NSMCE2 PECR OXSM NUDT13 MEST CLTA ADAM22 GCHFR FLJ36777 GTSE1-DT ORAI2 MYL5 ALAS2 ARHGAP33 P4HA3 DCBLD2 BAGE5 LYPLA2 CSE1L PDHX AP2M1 MYLK3 ADAMTS7
IFNGR2 POGK BNIP2 MAIP1 CCDC47 ARMC3 LYVE1 CD151 MTFR1 FAM76B EPB41 BUB1 POLA2 DRG2 ADCY3 FAM110C CDKAL1 GDI2 CHCHD2 AGPAT5 ABTB3 ATN1 PRKN NHS ATCAY
LOC145783 MIR376B IFI27L2 LOC100506368 PLEKHN1 PPIL2 GZF1 NCKIPSD PLEKHM2 MIR4513 HPS4 PIK3C3 LFNG MIR3656 MACF1 LRRIQ3 GLRA1 MUC20 LOC149950 CWC22 COPRS NBN FAXC GCLM GSPT2
CFAP53 CLDN23 NTSR1 MIR4724 CLCC1 PNISR HBD C12orf42 DDN MLXIPL CPA4 KLHDC9 CIAPIN1 MIR4673 PLEKHB1 MOCOS GPHRA PHF21A MAP2K2 MMRN2 DUSP8 DPY19L2P3 IL17C CNPY4 LOC643387
BRF1 CFAP45 FECH NEURL3 ARIH1 HNRNPH3 ENO1-AS1 MYADM BFSP2 AMDHD2 IFIT2 HDDC3 KARS1 MYO1D NEK7 LANCL3 FAM32A LOC645513 ERICH1 EDC3 NDUFA7 MICAL3 MPZL3 LPAR1 H2AZ1
COL20A1 GTF2H3 LCTL ITGB3 PHTF1 MOB3C MYCNOS MAGI3 MRPS23 ATPAF1 ALDH3A1 EFNA3 NNMT CRYBG1 DNMT3B HECTD2 NPPA-AS1 CASP4 C10orf71 KLHDC7B LCN10 MIR4781 EML3 FAM169A CITED1
ITLN2 PIK3CG NAA16 CTSH ARHGAP44 L3MBTL2 LOC100128531 LYRM9 AK5 ARHGEF2 APOC1P1 IL36A CDK3 PPHLN1 LOC643923 EBNA1BP2 CHMP1A BCL2L1 MIR3184 MRPS30 APMAP ABCF2 FGD1 ATAD2B MED11
AAA1 PLA2G2A FAR1 KIF21B MIR25 PEF1 ATG16L2 MPV17 MIR591 INTS4 CD200 GDF7 LCA5 ETAA1 ATP6V1G2 DDX11L10 DXO BAGE2 MATN1 CALML3 LINC00472 CBLN2 CLEC2D DENND3 MYCBP
PPP1R12A FRYL MUL1 FAM24A EFCAB6 CGB7 ABLIM3 GTSE1 POLR2J MIR4698 LOC100130451 YWHAH-AS1 MIR3199-2 GRK6 PGGT1B COA4 MIR4656 ARMH3 ABHD16A GTF2A1 FDXACB1 IRF2 ABCB7 IKZF5 MRPS35
DEFB121 ANKRD44 POLB MIR1244-3 KLF7 CCDC166 FBP1 PPP2R3C OSTC CNTD1 CALM3 C1orf54 LAMC3 CRH MRPL49 NUSAP1 MED6 NCCRP1 GIT2 LNX2 LAPTM4A CCDC136 CA5A KCNA7 EFCAB14
CORO1C DOT1L CADM1 ACVR1B IZUMO1 ADRB3 ARL15 MYCBPAP PHLDA2 GHR MAN1A2 AK3 LOC63930 ELF3 MIR933 ANXA3 LTBP4 COL15A1 FETUB HSCB PPP3CC FANCB C22orf23 METTL24 OR5A1
NR5A2 B3GNT5 OXTR AMZ2P1 COX20 LINC01600 CTNNB1 MAPK8IP3 POT1 MIEF2 NSMCE1 KLHL40 C5orf22 MGRN1 MSRA MAP2K7 JAG1 IL17F FKBP15 MREG ATP7A IFNAR2 LOC284648 KRT6A NEK11
BAG3 KCNH8 ERCC3 DDHD1 CAPN7 PPM1J NEAT1 IDE ATP13A1 ADCY4 KREMEN2 HNRNPK IRF7 CS DCUN1D5 CFAP184 DNAJC30 ATF3 CPED1 C11orf96 BBS9 CFAP263 ERGIC1 COL27A1 FEN1
NIPSNAP3A LOC399715 PLXNB3 EMILIN2 HES6 EDRF1 ANKRD18DP IP6K1 ATRIP IL17RE MIR3128 CPSF7 DNASE2 CPA5 CSPP1 CYP2J2 CCL24 SELENOI IGSF11 ANAPC16 IL17REL BACE1 MIR505 NOMO3 GAS6
NDNF GADD45A HACD1 RNF32-DT KIAA0825 LIME1 CBX4 ARFIP1 MPI POM121C FOXF2 MED16 GEM LAMP3 ISOC1 AP1B1P1 MACROD1 HS3ST3B1 DDX11 DOK2 GOLGA6L5P NLN NCKAP1 CYFIP2 POP7
DNAH14 KIAA1671 MS4A14 CLUHP3 BNC1 MTA1 HSDL2 GRM8 KCNA2 HACL2 DHRS4 FBXO16 LOC152225 CAHM NR4A2 KRT80 KAT6B BATF LINC00482 MAPRE1 CCDC144BP LOC100133315 DPM3 FGF23 MOGS
IGSF23 NCAN SPRING1 KLHL3 PLAAT5 CDH23 FRS3 LINC01011 DDX28 CNNM1 ALKBH1 IL18RAP DHX36 LIN28B NR1D2 MARCHF5 EFR3B PLS3 DBF4 HEYL CD209 NAT9 NUCKS1 B4GALNT3 JRK
LRIF1 NEK2 ALKAL2 PI4KB NUDT16 LOC440700 ENTPD3 AEBP1 CD2BP2 MMAB ARHGAP25 MIR320B1 RUMY2 MSL3 APBB3 BRD2 ETS2 FNDC3A MSLNL ODF2 GFPT1 GNG5 EBF1 CEP57 PENK
KISS1R PKD2 PBX3 ARHGEF33 SLC71A2 GRM6 CASZ1 LARP1B MCUB KYAT1 FAM220A FAM124B PIP4K2A LVRN LINC00102 PCDHB13 GTPBP1 ARPIN IFNL2 ARHGAP31 PPP1R16B PHF19 HSD17B8 KNOP1 KCTD16
ASIC4 BLZF1 NUP210 ASB13 MTMR9 GNPDA2 DHX32 ERGIC2 KDM7A LNP1 NHEG1 MIR199A1 ALMS1 EIF3G CIMIP2C RLIG1 PEX2 CBX6 ABI2 POLL HELQ ERGIC3 ANO10 POU2F1 GPR17
MYSM1 MIR545 GART MAP7D1 CCR7 LYPD4 EXO5 ATXN7L1 MOK FOXO3 DDHD2 LYPLAL1 PADI6 DCTN2 GEMIN4 BBS10 CPQ MSRB1 CRISPLD2 DZIP1L AKAP1 DYSF PLXNA3 MASP1 EGFL7
GIMAP2 CREBZF FAM86C2P ETV4 ANKZF1 CAPN9 MED30 LMLN MIAT APOC3 MAPK15 AGRP HSPA14 MCCC2 MIMT1 MPHOSPH6 HSD17B2 CXXC1P1 CACNA1E OCA2 MCTS2 C5orf63 APOBEC3G BTN3A3 PAK2
FBXO44 PCNX2 ADORA2B LEKR1 HELZ2 ELF5 GPRC5B CA2 GABRB3 IL9R POLR3F KCNH1 CCDC167 B4GALT1 APOBEC3D MEX3A CHMP7 CHDH EZR IMMP1L CXCR3 CENPN DEPDC1B ECHDC1 IGF2-AS
FBF1 ARMCX1 FMO5 MASP2 LTB BTN2A1 HAMP COQ3 INPP5E GOLGA8B NEK10 CEP43 HBZ CDK8 C19orf48P GDF1 HSPA4L PIM3 FKBP10 ESR2 CHST3 AMOTL2 FOXA1 ADARB2 MGME1
MXRA7 ALG8 MIR631 KCNA3 HCFC1R1 MIR4703 POLD4 NLRP4 CNOT2 C1orf56 NDUFS2 SHFL AP1S2 GDPD3 MMD2 CDKN1C PLCB3 HECTD3 MUC15 LOC646762 NUDT7 MYLK4 CD99P1 ADAMTS15 MRPL20
DCAF12 CNTLN PPEF2 KIF20A NRSN1 NINJ2 CTDNEP1 FILIP1L MT1H EPS8L2 GRINA CDK7 ITGA3 ARMCX5-GPRASP2 PCSK1N NMRAL2P SPACDR MGC16275 PCDHB9 OGFR KIAA1586 HACL1 LOC100288911 HOTTIP DPY19L4
ARMC9 EXT2 CHRM1 POLD1 CLPTM1 MARK4 CHD7 KIF26A ADCY10 CYP4V2 MIR3143 MIR3654 PDE6A BLOC1S2 NID1 ANAPC4 NOM1 BPIFB2 PAX5 MAP3K1 DCHS2 ING4 NXPH4 NCAM1 NR4A1
MTNR1A DENND5A TMEM267 LINC02210 INHA DLGAP1 FCAMR MYL6B FAM20B CACTIN-AS1 FKBP14 NEDD8 HAUS2 IL24 CIB1 CYSRT1 PGPEP1 LOC100506713 MB21D2 MIR4492 NR1H2 CTXN1 INTS6L MIR1205 MIR4740
CD44 ERBIN PCNA-AS1 CHST10 ANKRD45 LRIG2 CAPNS1 MOSPD2 GH1 NGFR NPLOC4 P2RY10 LOC645166 HEY2 HSPBAP1 CPEB4 MAPK14 POLR1D PGBD1 DACT1 FGF9 FAM171A2 CD33 NHLRC4 ICE1
DBN1 BOK MIR4784 CYC1 EHD3 BMS1P4 LRCH1 H3C6 AKIP1 PIAS2 CDH1 ASXL2 CRYBA2 MAP3K9 ADAM15 CEMIP ACTR2 MED1 CKS2 GLYR1 NAE1 KIF9 ARHGAP26 MIRLET7E MIR3975
MROH8 ELL MESD NOC2L ARSD ALDH1A2 ATG3 MIR4695 LMNTD1 IRGM LOC100287015 HMGB2 IP6K2 CREG2 DGAT1 BHLHE22 MTSS2 MYOG CLVS1 KIF22 MED20 GAB2 MYNN DDX41 PHKA1
KCP GATAD2B FAM114A1 CLUL1 NOTCH1 OTOP1 MIR654 GYPB PGLS ABCC11 PPAN EI24 GRAMD2A ABCG8 LOC728819 DIRAS3 LINC00200 JPT2 GPR148 ATF1 NABP2 CFAP77 MCEMP1 CDKN1B NBEA
FGF17 CREB5 NNAT NDUFS1 SHISAL2A NDUFA6 PITPNM1 ISX HMG20A OXNAD1 PLCL2 ITM2B AMIGO3 MBLAC2 MUCL1 PDP1 LEPR MIR99B FKBP9 MEN1 NDST2 LOC100134868 PPP1R3C LOC400548 RETREG2
LRCH4 PCYT2 PHKB NANOS1 CHST7 FGD3 SNHG29 LATS1 BBOF1 FTL NAF1 BRMS1L OGG1 PPP1R14A PGAP3 OR14J1 CELA1 NGEF CARNMT1 CES3 LINC02875 MIR1208 PITX1 CDC123 GBX1
CDHR5 CAMKK1 CEPT1 FBXO36 CASP3 ADIRF EPM2A GGT6 PHKG2 GUCA2B ELFN1 MIR4749 MIR4664 MIR298 MRPL18 FTH1 PMF1 HNRNPUL1 GNPAT LOC145845 ALDH1A3 LOC145474 PANX3 ASS1 CCL3
KLHL22 MIR3909 MYO1C ALDH6A1 GLIPR1L1 MACROD2 MAP3K2 GADD45GIP1 NHSL1 MRPL32 C5orf34 ATRNL1 DCK C2orf69 LINC00235 PLA2G12A OR4N5 LRPPRC GPI AGO2 EPB41L4B ELMO3 SACK1C INPP5F ABHD17A
ELAC2 CARD19 DAXX CITED4 LOC400927 FIMP1 CSF3 ARHGAP1 ING5 BARHL2 HOXB5 LOC100652770 ASB6 C7 ARPP19 HIC1 ATL1 LOC646938 BRD3 POLR3C MLIP NRGN PDHA1 ABLIM2 NARS2
MIR3678 TEDC2 VPS26C MAPKBP1 GPC1 IDH2 POLR1B CFAP73 CKLF DISC1 ARHGAP9 CD81 HRC CD96 BRINP1 BTBD1 ACTN3 COL1A2 AKT1S1 PLAAT1 PIN4 GFOD1 LAMP1 LIG1 MIR92A1
CCNL2 FLJ25758 CCNJ LINC00311 MTCL1 PHB2 CCDC59 PLAU INIP COL5A3 NIF3L1 GAS2L1 MTERF3 METTL14 MIR4696 COL19A1 CMIP MCRIP2 KCNJ6 GPER1 LYSMD2 LSP1 PPP1R14C ARMCX3 NELFB
BACC1 COCH MIR550B1 ANG H4C8 FAHD2A DDX54 FHL3 PMS2P1 GJD3 GAA MIB2 LOH12CR2 PCGF6 FERMT3 CEP131 HOXA11-AS DNAI2 NR2C2 FCN3 CCDC13 NEIL3 MIR144 DENND2A CCDC78
GALT C16orf89 PLA2G2C CFAP57 CYTL1 GCDH LOC339874 FGFBP2 EPAS1 MIR3660 MCMBP LOC284950 MDK FAM177A1 ARID4B EGLN1 DUSP9 ANK2 MIER1 LOC344967 MSANTD3 MPLKIP LAMTOR2 PDIA4 CHERP
MIR639 ARL10 PIK3CA DES GGH CNGA3 PPM1M ATP5PB CD9 GOLT1A IRF4 MRPS16 METTL3 MAT2A DPYSL5 PLEKHG6 ATP6V1H ETV6 COTL1 BRI3BP ERCC1 CDK4 KIF3C DCDC1 LOC283922
MCL1 ATP6V0A1 EOLA2 KDM6A EIF3A JMJD6 CPNE1 RELCH CCDC175 POPDC2 HDAC4 KLHL5 MAGI2 BTF3 CIZ1 IGFALS AGXT BTF3L4 DNAH3 DRAM1 CABLES2 NDUFA3 GLIPR1L2 PNPLA6 PDLIM5
HAUS3 MTHFS NR1H4 OR52B6 HOXA10-HOXA9 IL12B CNOT10 ANKRD1 NSL1 METTL8 ANAPC13 C2orf76 GANAB MTHFD2 ATP6V0C DALRD3 CRK LOC100272217 ATF7IP PDRG1 MIR4467 HSF2BP NDUFC2 PPFIA3 ATF5
MYO15B LOC200726 NUDT21 NADK2 IFT20 EIF5 MIR4783 CLPX CD3G DERA MRC2 LUC7L2 GUCY2EP IL4 PUM3 IL5RA FLJ33534 EVA1B LOC100507634 ARMC12 CDC25A FBXO34 INTU KHK EBI3
OLR1 FKBP8 REDIC1 PAMR1 BACH2 CORO6 GPR180 CPNE8 NBPF3 CD7 HILPDA RTL8A MLST8 LOC100630918 ISCA1 PLS1 KLF13 MRGPRF MIR4461 LTN1 ANKRD53 KNTC1 CFDP1 PIK3C2B CA1
FANK1 ENDOU OR6S1 MIR4522 LY75 ARHGAP23 LYPD1 GLIS2 DDO FOXQ1 NOL9 HPGD HAUS1 NCF4 KRT8P41 ADAM11 LOC283731 NSMCE3 HBB MPEG1 ARL17A MPC2 CCDC169-SOHLH2 GINS2 NUDT18
AGFG2 LAMC1 MSL1 INO80B-WBP1 CEP57L1 FOXJ1 PAWR CCNE1 OTUD5 EIF2B4 CSPG5 MED10 PLP2 MAP4K1 BTBD3 IL6 GNG8 OBSL1 H2BC10 CEACAM18 MECP2 CEP41 ELF1 CD74 MAGEF1
MIR1306 FOSB ITPR3 NMRAL1 MIR3180-5 BRD7 PPP2R2A BIRC5 C2CD2 COLGALT1 AOC2 HERC6 PAGE1 NFIC CCDC184 LGALS17A GRAMD2B HLA-E ASCC2 GUCY2GP MARCKS KRTCAP2 CENPO LMOD1 MYO19
CRPPA DFFA MYCN ANP32A LRIG1 FAM120A LINC00339 MICOS13 CNPY3 OR2A14 PALS2 MTHFD1L FUBP1 AGPS CCP110 ICA1 DHRS7B FBXO38 DGCR2 LINC01194 LOC100132111 BUD31 BHLHE41 ATP6V0E2 NUP107
DNLZ CHST15 EMP1 KCNJ11 ALOXE3 GPC3 PKM CASP8AP2 BMI1 KCNH4 MTR HOXC11 EIF4E3 ARHGAP22 PPIH ANXA4 CCNG1 CTBS PKLR MYBPC2 ARSJ LPL FBXL2 HSPA6 PHF20L1
PCDHGA10 AHSP MIR33A CAPN5 ANKRD13A FAM177B CMTM7 ELP3 CTDP1 NMRK1 TASOR LOC441601 GPR33 MIRLET7I CDK16 CDT1 HES1 DEFB124 TOGARAM2 AQP11 MIR4278 ANKRD24 CPNE3 ELMO1 EXOC1
CCL16 GABRE MEGF10 ADARB1 ANKMY1 LOC100505658 CCDC27 MIR374A ERBB3 FSBP MLLT10P1 MRPL51 DSCR8 IL18 MIR4483 HINT1 GAD1 HBEGF MIR145 ADGRG3 KRT77 CLPTM1L PLAAT2 CIT MRPL54
CDC20B MICU3 MAPK12 HYAL2 P3H3 NIPBL MCOLN3 GPAA1 COL6A5 DLD ATP8B4 SPINDOC CEBPA E2F4 CTC1 MIR4750 KLHL30 MIR548AD ACAT2 CCDC51 LRRTM1 CANT1 BCKDK ARHGDIB BYSL
FAM66B COQ4 EFNB2 SACK1D IPO13 CCT6A FGF22 GALNT10 CDC40 F5 PCBP4 PGAM1 LOC100288846 ANAPC10 OSBPL7 MIGA1 HOTAIRM1 NAA30 CD274 CENPT CIMAP2 NXN EVC2 CLEC4E AP4M1
DHH BFSP1 GRIN3B LOC100506474 MMP17 ATP6V0CP3 GTF2IRD2 BICD2 FOS CCDC93 PEX39 FAM219B IKBKB GLI4 KLF12 PPP1R3G CAST ITGAV MRPS27 CDS1 DOCK7 HOXA11 KCNMB1 HADHB CSDE1
AIMP1 IL21 LOC728739 JUNB IL12A KCNK1 GPN3 BKGD GRIA2 C19orf53 ARID5B GALE FNBP1L ASH1L HTRA2 LCN2 EPS15 GBP4 CCT2 MYO7A PDE3A AJM1 NDRG2 EP400P1 PHF7
POLR3H MVD LOC728024 MISO1 PI4KA JADE2 MYH14 FTCD MRPL46 PLPPR2 GRB7 PPM1D LDLRAD3 DEF6 ADSS2 ESPNL LMO2 DR1 ADPRS LY6K MATK LOC100507501 P4HTM KCTD9 GFI1B
PITPNM3 FBXO30 CTU1 DPYSL2 CUEDC2 KIF5C EFCAB11 ATXN1L ARAP1 CD80 CTDSP1 DMRTB1 PLIN5 AXIN1 ENTPD2 PNCK PCP4 NDUFB5 PARP12 ATP8A1 DDX20 PDGFRB KPNA5 LYZL6 MDP1
FAM234A AIRIM KDM4C AVL9 CD70 PKD1 MMS22L NR1H3 HEXB DUSP14 MIR1288 B9D1 MIS18A ATP8B2 PARP4 EID2B ACTR3C PHC1 NEBL KIF20B FAF2 MIR4309 KIAA0930 NDUFS4 HDHD3
CYP4F12 HYKK NKG7 LOC284023 JPX HHIPL2 GNA13 ANGEL2 CD58 CCND2 BTNL2 MIR93 PIGH AIFM1 HLA-DOA ABCA11P MAP6 KANSL2 SPMIP4 FIBIN ADCK1 PEX5 FNDC7 AIM2 MIR4443
NDUFS7 EDAR ARL6IP1 MIR3912 DNAJB3P PITX2 FASTKD5 BRICD5 ASB7 CTSS CFAP91 NPY4R MIR663B CLCN7 GALNT6 DHRS1 MRPS21 LINC01590 GALR2 DLX4 C8orf82 RIPOR3 CEP85 GLI3 NUB1
DHX30 AARSD1 BAHCC1 DUT HOXC12 GPR4 COPS2 APOBEC3C MRPS18B CD300LB KIF21A AHSA1 NPC2 NOL8 COA3 PIGS ATMIN ASMT HSF4 COQ6 H2BC5 APPBP2 CRELD2 CASP10 SELENOH
FNTB ADIPOR1 CSGALNACT2 PASD1 GMFB GALNT7 FKBP1B BCL6 CLDN1 KRT23 CAMK2A GSTT1 MIR1228 POLR3B NR2C1 LBR IFT25 PHF24 FANCE LUC7L AP4B1 LARP7 CLIP3 GPR137C BSDC1
MIR26B DMAC2L AZIN1 ILDR2 HGH1 CLN8 HAAO ARID3A LOC100131347 TAFA4 CCDC88C CENPS FIP1L1 ADAP2 BATF3 ANKRD40CL MOSPD3 MIXL1 HEATR4 ATP5MC3 PNMA1 CEP63 ARHGAP19 TEDC1 COPZ1

Set: RCOR1
REST corepressor 1. This gene encodes a protein that is well-conserved, downregulated at birth, and with a specific role in determining neural cell differentiation. The encoded protein binds to the C-terminal domain of REST (repressor element-1 silencing transcription factor). [provided by RefSeq, Aug 2011] (NCBI Entrez Gene Database, 23186)
Link: http://www.ncbi.nlm.nih.gov/gene/23186
